# CCK-81

Organism: Homo sapiens
Source: Enrichr library DepMap CRISPR GeneDependency CellLines 2023
Set type: genes whose CRISPR knockout reduces the fitness of a cancer cell line
Resource: https://depmap.org/

Genes (465):
MEAF6, RB1CC1, PCDHGC3, UBE2O, TNFRSF8, KEAP1, AP1G2, ANKRD31, OTUD5, ARHGAP11A, DPM2, ZBTB39, STARD7, EIF3L, FERMT2, SREBF1, WHR1, TUSC2, APOBEC3B, TOR1AIP2, WDR6, WDR83OS, PDZK1IP1, CDC42SE1, GSTP1,
ZMYND8, HOMEZ, NAPSA, MDM2, TUBA1A, LRRC37B, XKR8, LRRC73, NFE2L2, SOWAHC, RPE65, MEN1, UBR5, MARCHF9, ZNF687, RELA, COQ2, CLK2, ZAR1, DEFB129, PIGL, NCOA6, THAP6, KDELR3, MRPL1,
RNF214, TMEM38A, DHRS4, PABIR1, C2orf68, P3H4, C17orf75, RASD1, BIRC6, GID4, VMO1, NDUFB8, EPOP, TUBB4B, GALK1, SLC25A38, RBM23, UBE2S, ACD, PSPC1, SLC25A10, ABHD11, SETD5, FLRT1, UQCC1,
TRIM9, ID1, PSG5, OR4K1, CYC1, PYM1, H2BC18, OR5B3, PILRA, BRI3, DPM1, LRRC75A, FSTL4, ARPP19, MRPS35, SIGLEC11, AKR1B15, AQP7, METTL17, H3C1, RMND5A, SPAG4, DPYD, CD300LG, SFTPB,
KRTAP10-1, PC, SPMAP2L, LIMD2, FBXO41, RASD2, RNF181, NPEPPS, PCNX2, KMT5B, SLC38A1, ISYNA1, PHF12, HNRNPA0, ENAH, APOOL, TUBG2, EEF1AKMT2, SERINC4, ARMC10, VAT1, KRTAP4-3, PROCA1, TSFM, VTI1B,
MKRN1, H1-4, ANKRD22, RPL22L1, SWI5, ZNF658, RDM1, KLF5, OR1E2, LTN1, ANKRD39, EDIL3, SERF2, BNIP3, PIGS, NDUFAF3, VOPP1, C18ORF21, SP9, XYLT2, LRRC37A2, ZNF593, FBXO3, CNOT9, CDH24,
PDS5A, SATB2, TAF6L, NDUFB6, CORO6, SVBP, CHKA, TMEM97, RRAD, PPP1R14C, HENMT1, PAQR6, HM13, ORAI3, STX4, RGP1, F2R, NME2, SAMD15, MRPL19, MIPEP, WDR76, SLC44A3, ARL4D, NBL1,
PARS2, SEZ6, PPP1R3E, COP1, MOG, KMT2D, GSTM3, COX6C, SDF2L1, TRIOBP, XTBD1, GAS2L2, TMEM53, IDI1, EEF1AKMT3, RRP36, MRM1, COXFA4L2, MEX3A, BAZ1B, WDSUB1, RCC1L, TMEM130, TM7SF2, NFATC2IP,
NDUFA5, JMJD6, ZNF536, MT1F, ZSWIM7, CIMAP2, LENG8, SLC38A2, KRT33A, POGZ, CREB3, SLC25A22, KRTAP19-7, DRG1, MFSD11, TGFBRAP1, DNAJA1, B4GALT3, ZNF689, CTNNB1, RAB11A, OR4N2, GIGYF1, BMF, NFATC3,
ZNF563, ELMOD3, MRPS31, TMEM205, LST1, HOXD13, BAP1, CCSAP, DHRS7B, MRPS28, LDLR, OVCA2, SULT1A1, ANKRD23, OR52W1, COX10, XKR7, MZT2A, EDEM2, MYADM, TSPYL5, TACC3, RTKN, ZZZ3, LARP6,
CCDC43, LTF, BMPR1A, HNRNPR, SELENOH, PIGY, SDHAF1, EIF2AK4, PIK3R2, H2AC25, DUSP19, LGALS9B, TBX3, TRAF4, BRMS1, NFE2L3, PYURF, TSGA10, C1orf56, GPSM3, ANKRD17, PGBDF, CNOT2, E2F1, NAA30,
GOT2, RAB6A, ZNF425, H2BC26, RSAD1, PRKAR2A, HNMT, BCAS3, PPM1D, KCTD5, PCED1B, CDC25A, RHOD, LAMTOR4, NUTM2A, RETSAT, MCIDAS, SLFNL1, KLHL22, DAZAP2, BTBD9, CD164, INHBE, CCDC85B, OS9,
CCDC142, LLPH, JUNB, GCN1, SMIM3, TESK1, RFXAP, ANKRD54, MANF, IGFLR1, LTAP1, NXT1, C17orf58, TOR2A, CYB561D1, CLTCL1, TTC9C, MYG1, JUND, LIX1L, MAP3K21, RNF6, BCL9, HNRNPUL2, ATP2B4,
PILRB, CTXN1, IMPDH2, IRS2, TYRO3, APC, NRAS, ZFC3H1, MIB1, COG6, ZDHHC20, DDN, CDX2, MRPL16, DNM1, COX5B, ERICH6, RNF168, INS, ATP5MK, SNX32, ZFAND5, OR2T2, RTN4RL2, PAFAH1B3,
CEP85, WDR54, RHOT2, SCG5, RSPH9, BRD2, LRRC8E, AKTIP, SCNM1, SMIM7, HOXB9, MED10, CARM1, ASF1B, DPM3, PFKFB2, YIPF2, ARHGDIA, TRIP13, DVL1, MRPL18, ENSA, STXBP3, FBXO47, PMVK,
COX11, CEP97, CSKMT, PRPF39, EHD2, RHOF, AMY2A, SCLY, TMT1A, TMSB10, PHC1, RANBP1, SMG8, ANKRD11, H1-2, PTRH1, ZNG1A, CNIH4, MRPL24, ADM5, NPB, REN, UBE2Z, MAIP1, AQP10,
H2AC7, ERBB2, HOMER3, MRPL9, CD7, SCYL1, HAPLN2, CCND2, GSDMB, POLQ, PAQR3, ALKBH5, ATP5MC2, TSC22D2, STEAP2, C8orf33, PTGES3, MAP3K11, RABIF, NFKBIE, ZNF367, FAHD2A, SYNPO2L, PRKACA, NDUFS2,
LRRC10B, TIGD5, GNAQ, MYO15A, DIAPH1, TK2, BDH2, MIEN1, TRIM43, CPAMD8, BLTP2, ZFP57, AP3S2, ANP32E, LACTB, CSH2, ATP5MC1, LTB4R, SELENOW, KCNJ9, SNX18, ASCC3, CPLANE1, TYSND1, CCDC87,
IRF2BP2, MARCHF5, CNOT6L, MARCKS, CKS2, HOXC10, H2AC21, PIGH, TADA2A, SLC30A9, KCNK12, PLEKHM1, TCERG1, TOX4, DIPK1A
